Organism: Oryza sativa
Source: Plant Cell Marker DataBase
Tissue: flower

Markers, bulk rna-seq evidence (436):
- LOC4341289
- Os09g0267350
- LOC4335788
- LOC4331421
- LOC9266602
- LOC4350092
- LOC4347237
- LOC4338044
- LOC4351129
- Os02g0127300
- OsRALF-23
- LOC4338179
- LOC4326996
- Os11g0510100
- LOC4330217
- LOC4339141 (L-ascorbate oxidase homolog)
- LOC4342545
- LOC9266545
- LOC9270019
- Os03g0281700
- LOC4341720
- LOC9266716
- LOC4336902
- Os08g0505700
- LOC9266250 (pectinesterase inhibitor 28-like)
- LOC4341714
- LOC4338224
- LOC4330584
- LOC4349614
- Os01g56230
- LOC4337170
- LOC4328169
- LOC4342972
- LOC4337864
- LOC4351829
- LOC4333323
- LOC107277290
- LOC4340018
- LOC4340103
- LOC4337595
- LOC4329489
- LOC4344895
- LOC4346654
- LOC4344872 (putative F-box/LRR-repeat protein 9)
- LOC112937966
- LOC4351922
- LOC_Os11g41570
- LOC4343240
- LOC4352222 (protein LIKE COV 1)
- LOC4350943
- Os03g01640
- LOC4331977
- LOC9269545
- LOC4336041
- LOC_Os05g06370
- LOC4350258
- Os11g0151900
- LOC4325611
- Os09g35890
- LOC4338597
- LOC4327424
- LOC4348316
- LOC107275938: PMID 20507633, 27447945
- LOC4339700
- LOC4333940
- Os07g30090
- LOC4350651
- LOC4351529
- LOC4330684
- Os03g0776200
- LOC4334665
- Os10g37740
- LOC4340312
- LOC_Os03g53550
- LOC4327780
- LOC4344207
- LOC4336623
- LOC_Os09g14630
- LOC107275617 (fasciclin-like arabinogalactan protein 14)
- LOC4328714
- LOC_Os02g51310
- LOC4345999
- LOC_Os12g19394
- Os09g0477100
- ACA1 (calcium-transporting ATPase 1, plasma membrane-type-like)
- LOC4327094
- LOC4325594
- LOC4331566
- Os04g46910
- LOC4348845
- LOC4348048
- LOC9270463
- LOC4332101
- LOC4327996
- LOC4331063
- LOC4332927
- Os05g0311600
- LOC4348247
- LOC4328473
- LOC4351154
- LOC4328548
- LOC4337183
- LOC4336803
- LOC4333789
- LOC4335973
- LOC4334585
- LOC4336794
- LOC107275630
- LOC4345022 (xyloglucan endotransglucosylase/hydrolase protein 24)
- Os05g45370
- LOC4328634
- LOC4334539
- LOC4338405 (plasma membrane ATPase-like)
- LOC4338381 (reticulon-like protein B1)
- Os06g0192300
- LOC4348241
- LOC107276678
- Os06g0609301
- OsWD40-196
- Os09g0434550
- LOC4331858
- LOC4345666
- LOC4325868
- LOC4327153
- LOC4339128
- LOC4352877 (protein PRY2)
- LOC4351057
- LOC4333279
- LOC4342968
- LOC4341732
- LOC9269266
- LOC4339117
- Os10g17660
- LOC4327115
- LOC4341754
- OsRALF-25
- LOC4335467
- LOC9266160
- LOC112937380 (protein RALF-like 1)
- LOC4345898
- LOC4337815
- LOC4339818
- LOC107277859
- Os06g08380
- LOC4325510: PMID 20507633, 32131749
- LOC4351096
- LOC4336498
- LOC4325737
- LOC9271833
- LOC4331782
- LOC4325265
- LOC4352082
- LOC9270088
- LOC4327309
- LOC4343560
- LOC9267390
- LOC4339177
- LOC9271179 (protein TIFY 11g)
- Os02g35910
- LOC4349306
- LOC_Os06g07270
- LOC9267959
- LOC_Os12g15270
- LOC4328739
- LOC4339811
- LOC4330575
- LOC4327235
- LOC4334658
- LOC4344963
- LOC4326526
- LOC107278766
- LOC4352234
- LOC4333271
- Os03g0678900
- LOC4344957
- LOC107277229
- LOC4324348
- LOC4334760
- LOC4350107
- LOC4339586
- LOC4327275
- LOC4345696
- LOC4342421
- LOC4348827 (uncharacterized LOC4348827)
- LOC4339956
- LOC4347267
- LOC107276376
- LOC9266629
- LOC4339813
- LOC4341850
- LOC4324592
- LOC4345853
- Os11g0176600
- LOC4344369
- LOC4345914
- LOC4337375
- LOC4326360 (probable metal-nicotianamine transporter YSL1)
- LOC4324289
- LOC4332625
- LOC4331269
- OsRALF-26
- LOC4352244
- LOC4335100
- LOC_Os09g03890
- LOC4351651
- LOC4331015
- LOC9271635
- LOC4348583
- LOC4329683 (probable serine/threonine-protein kinase At1g54610)
- LOC4331257 (calcium-dependent protein kinase 6-like)
- LOC4344976
- LOC4328162
- LOC4345500
- LOC136354082
- Os04g0668400
- LOC4341605
- LOC4352239
- LOC4349875
- LOC4336356
- LOC136356271
- LOC_Os05g45130
- LOC4341762
- LOC4343037
- LOC4327028
- LOC4346647
- LOC4350576
- LOC4325619
- LOC4348958
- Orysa
- LOC4341877
- LOC_Os10g40170
- LOC107276804
- LOC4343761
- LOC4330748
- LOC4346070
- Os07g0574550
- LOC4338277
- LOC4348547
- LOC4349570
- LOC4339122 (V-type proton ATPase subunit E2)
- OsSTA111
- LOC4349714
- LOC_Os11g05520
- LOC9272164
- LOC4342829
- LOC4344725
- LOC9269293
- LOC4349972
- Os12g0457200
- LOC4352454
- LOC4344527
- LOC107276833
- LOC4340350
- LOC4331649
- LOC4327488 (L-ascorbate oxidase homolog)
- Os04g0191000
- LOC4350552
- LOC4346866
- Os02g44470
- LOC4331965
- P0556B08.11-1
- LOC4340402
- LOC4351130
- LOC4330002
- LOC4325702
- LOC4342686
- LOC4334416
- LOC4338064 (protein RALF-like 33)
- LOC4352519
- LOC9267291
- LOC4348620
- LOC4352254
- Os10g25560
- LOC4341275
- LOC4342177
- LOC136351060 (pectinesterase inhibitor 8-like)
- LOC4340099
- LOC4329236
- LOC4340527
- LOC4341257 (berberine bridge enzyme-like Cyn d 4)
- LOC4327069
- LOC4352876 (ergosterol biosynthetic protein 28)
- LOC4336303
- Os05g50170
- LOC4341879
- LOC4342070
- LOC4334954
- LOC4330215
- TIP5;1
- LOC4344808
- LOC112939901
- LOC4346077
- LOC4340943
- LOC4339389
- LOC112937963
- LOC4349833
- LOC4329299
- LOC4343251
- LOC4327319
- LOC4328800 (kinesin-like protein KIN-14D)
- LOC_Os07g07130
- LOC4327281
- LOC4347136
- LOC4329773
- LOC4342898 (desiccation-related protein At2g46140)
- LOC_Os11g26600
- LOC4342805
- LOC4332445 (uncharacterized LOC4332445)
- LOC107277543
- LOC4329816
- LOC107276705
- LOC4337489
- LOC9272659
- LOC_Os07g27400
- OsSTA275
- Os05g51090
- LOC4347564
- LOC4343429
- LOC4339772
- LOC4328209
- Os09g0266300
- LOC9271305
- LOC4345716
- LOC4333968
- Os05g0183200
- LOC4339407
- LOC4336127
- LOC4335333
- LOC4334050 (protein JINGUBANG): PMID 32676852, 33345419
- LOC4335493
- LOC4324420
- Os01g71040
- LOC4345610
- LOC4352600
- LOC4331857
- Os09g15790
- LOC4343833
- LOC4339889
- LOC_Os11g45320
- LOC4345903
- LOC4337942
- LOC4341630
- LOC_Os09g16970
- LOC9270461
- LOC4336641
- LOC4350108
- LOC9269201
- LOC4340468
- LOC4333030 (patatin-like protein 1)
- LOC_Os08g03060
- LOC9268461
- LOC4327992
- Os11g0264900
- LOC4348577
- LOC9266884
- LOC4346331
- LOC4341242
- LOC4325798
- LOC4329295 (fasciclin-like arabinogalactan protein 3)
- OSJNBa0091F23.24
- LOC4331325
- LOC9266807
- LOC_Os09g16150
- OsSTA17
- LOC4328165
- LOC_Os02g07580
- Os10g08022
- LOC4323913 (uncharacterized LOC4323913)
- LOC4331264
- LOC4352536
- LOC4338510
- Os02g0834800
- LOC4342048 (probable methyltransferase PMT24)
- LOC4352000
- LOC4344435
- LOC4344651
- LOC4350375
- LOC4334664
- Os03g16900
- LOC4337968
- LOC_Os11g43630
- Os06g0662700
- LOC4332428
- Os12g0417600
- LOC4348840
- LOC107275787
- LOC4344560
- LOC4338640
- LOC4327560
- LOC4331913
- LOC4348392
- LOC_Os11g47040
- LOC4339785
- LOC4337930
- LOC4330594
- LOC4327751
- LOC4331323
- LOC_Os11g26930
- LOC4341982
- LOC4347953 (proline-rich receptor-like protein kinase PERK4)
- LOC4352619
- LOC_Os07g01780
- LOC4344642
- LOC4346325
- LOC4332569
- LOC4339870
- LOC4331892
- LOC_Os06g39490
- LOC4330114
- LOC4339485: PMID 20507633, 24550073
- LOC4329305
- LOC4327116
- LOC_Os07g14770
- LOC_Os02g13580
- Os02g47220
- LOC4337171
- LOC4339662
- LOC4328379
- LOC4347753
- LOC_Os09g29990
- LOC4328309
- LOC_Os12g30970
- LOC4335465
- LOC136351148
- LOC107277365
- LOC4342864
- Os08g0449901
- LOC4338696
- LOC4348467
- LOC107275449 (NDR1/HIN1-like protein 13)
- LOC4348081
- LOC4352733
- LOC4340371
- LOC4326290
- GA20OX3
- LOC4339970

Markers, experimental evidence (23):
- LOC107275260 (tetraketide alpha-pyrone reductase 1): PMID 30885140
- LOC4325164 (transcription factor TIP2-like): PMID 28262713
- LOC4328986 (rop guanine nucleotide exchange factor 10): PMID 32131749
- LOC4329292 (probable L-type lectin-domain containing receptor kinase S.7): PMID 32270203, 32284546
- LOC4330012 (very-long-chain aldehyde decarbonylase GL1-4-like): PMID 30237804
- LOC4332335 (protein STRICTOSIDINE SYNTHASE-LIKE 13): PMID 28761138
- LOC4333910 (PHD finger protein MALE MEIOCYTE DEATH 1): PMID 31021015
- LOC4339361 (hexokinase-5-like): PMID 31671177
- LOC4339594 (rop guanine nucleotide exchange factor 9): PMID 32131749
- LOC4341486 (ABC transporter G family member 26): PMID 25138437
- LOC4343009 (type III polyketide synthase B): PMID 29411094
- LOC4344594 (cytochrome P450 703A2-like): PMID 29355682
- LOC4346187 (calcium-dependent protein kinase 21-like): PMID 31220626
- LOC9272494 (transcription factor MYB80-like): PMID 32142141
- LOC_Os02g02560: PMID 21113669
- LOC_Os02g04840: PMID 23629836
- LOC_Os03g27610: PMID 25991036
- LOC_Os05g08430: PMID 24068795
- LOC_Os06g04200: PMID 11245217
- LOC_Os07g41360: PMID 25261533
- LOC_Os08g16610: PMID 17617177
- LOC_Os08g39890: PMID 21061188
- Os01g0919200: PMID 24550073

Cell type: pollen, flower
Plant Ontology: PO:0025281
